# Niemann-Pick disease type C2

Organism: Rattus norvegicus
Source: Rat Genome Database disease ontology annotations
Evidence codes: ISO sequence orthology

A Niemann-Pick disease that has material basis in an autosomal recessive mutation of the NPC2 gene on chromosome 14q24.3.

Genes annotated directly (2):
- Npc1 (NPC intracellular cholesterol transporter 1): ISO from ClinVar PMID:25741868
- Npc2 (NPC intracellular cholesterol transporter 2): ISO from CTD; ISO from OMIM; ISO from ClinVar PMID:11125141

Identifier: DOID:0070114
Synonyms: Niemann-Pick disease C2; NPC2; NPC2-RELATED CONDITION
Parent terms: is a Niemann-Pick disease
